Organism: Homo sapiens
Source: DisGeNET, all sources
Class: Disease or Syndrome

Score below 0.1, mostly text-mined (40):
- IL1B (interleukin 1 beta)
- IL17A (interleukin 17A)
- CXCL8 (C-X-C motif chemokine ligand 8)
- IL1A (interleukin 1 alpha)
- NLRP3 (NLR family pyrin domain containing 3)
- AGER (advanced glycosylation end-product specific receptor)
- ALPL (alkaline phosphatase, biomineralization associated)
- ATF4 (activating transcription factor 4)
- RUNX1 (RUNX family transcription factor 1)
- CD40 (CD40 molecule)
- CPA3 (carboxypeptidase A3)
- CTSG (cathepsin G)
- DEFA1 (defensin alpha 1)
- DNASE1L3 (deoxyribonuclease 1L3)
- ELANE (elastase, neutrophil expressed)
- CXCL1 (C-X-C motif chemokine ligand 1)
- HMGB1 (high mobility group box 1)
- IFNB1 (interferon beta 1)
- IL6 (interleukin 6)
- IL7 (interleukin 7)
- CXCR2 (C-X-C motif chemokine receptor 2)
- IL10 (interleukin 10)
- MEFV (MEFV innate immunity regulator, pyrin)
- MIF (macrophage migration inhibitory factor)
- REG3A (regenerating family member 3 alpha)
- MOK (MOK protein kinase)
- RP9 (RP9 pre-mRNA splicing factor)
- S100A9 (S100 calcium binding protein A9)
- TNF (tumor necrosis factor)
- TNFAIP3 (TNF alpha induced protein 3)
- IL33R (interleukin 33 receptor)
- EIF2AK3 (eukaryotic translation initiation factor 2 alpha kinase 3)
- PDAP1 (PDGFA associated protein 1)
- LPIN1 (lipin 1)
- METTL9 (methyltransferase 9, His-X-His N1(pi)-histidine)
- CPA4 (carboxypeptidase A4)
- NLRC4 (NLR family CARD domain containing 4)
- IL33 (interleukin 33)
- IL17F (interleukin 17F)
- LINC02605 (long independently transcribed non-coding RNA 2605)

Disease: Neutrophilic asthma
UMLS: C2363774
